Organism: Homo sapiens
Source: Harmonizome
Disease-gene interactions from manually curated literature

Familial paroxysmal dystonia: PRRT2
Spinocerebellar Degenerations: SIL1
Friedreich Ataxia 1: FXN, FRDA2
  Xref MGI. (Human Disease Ontology, DOID_12705)
Neurofibromatosis-Noonan syndrome: NF1
Bacteremia: PLAT, TIRAP, PGD
  An infection that has as part bacteria located in the blood. (Infectious Disease Ontology, IDO_0000506)
Keratosis palmoplantaris striata 3: KRT1
Protoporphyria, Erythropoietic: FECH, EREG, AREG, BTC
Lissencephaly 3: TUBA1A
Zlotogora-Ogur syndrome: NECTIN1
  Zlotogora-Ogur syndrome is an ectodermal dysplasia syndrome characterized by hair, skin and teeth anomalies, facial dysmophism with cleft lip and palate, cutaneous syndactyly and, in some cases, intellectual disability. (Orphanet Rare Disease Ontology, Orphanet_3253)
Lissencephaly: PAFAH1B1
  A congenital nervous system abnormality characterized by the absence of folds in the cerebral cortex and caused_by defective neuronal migration during the 12th to 24th weeks of gestation. (Human Disease Ontology, DOID_0050453)
Thrombocytosis: JAK2, MPL, THPO, FOS
  A myeloma and blood platelet disease that is characterized by the presence of high platelet counts in the blood. (Human Disease Ontology, DOID_2228)
Hidradenitis Suppurativa: GJB2
  OMIM mapping confirmed by DO. [SN]. (Human Disease Ontology, DOID_2280)
RETINITIS PIGMENTOSA 54: PCARE
Jensen syndrome: TIMM8A
  A syndrome that is characterized by sensorineural hearing loss with onset in infancy, followed in adolescence by progressive optic nerve atrophy with loss of vision and in adulthood by progressive dementia. (Human Disease Ontology, DOID_0050867)
Retinitis Pigmentosa 30: FSCN2
Otosclerosis 2: OTSC2
HYPERPHENYLALANINEMIA, BH4-DEFICIENT, D: PCBD1
CHARGE Syndrome: CHD7, SEMA3E
  A syndrome that is acterized by a pattern of congenital anomalies including choanal atresia and malformations of the heart, inner ear, and retina. (Human Disease Ontology, DOID_0050834)
NEPHROLITHIASIS/OSTEOPOROSIS, HYPOPHOSPHATEMIC, 2: NHERF1
Achondroplasia: FGFR3
  An osteochondrodysplasia that results_in dwarfism which has_material_basis_in abnormal ossification of cartilage in located_in long bone. (Human Disease Ontology, DOID_4480)
Urethritis: MMP13
Wounds, Penetrating: HGF
Bulimia: BDNF, CYP3A4, SLC22A2
  A form of anomalous eating behavior characterized by binge eating is followed by self-induced vomiting or other compensatory behavior intended to prevent weight gain (purging, fasting or exercising or a combination of these). (Human Phenotype Ontology, HP_0100739)
Shprintzen Golberg craniosynostosis: FBN1, SKI
THIOUREA TASTING: TAS2R38
Microphthalmia, syndromic 7: HCCS
Enuresis, Nocturnal, 2: ENUR2
Lichenoid Eruptions: CXCL8, IL6
Eosinophilic Esophagitis: TSLP, CCL26, EOE2, EOE1, CAPN14
  An esophagitis characterized by inflammation involving eosinophils located_in esophagus. (Human Disease Ontology, DOID_13922)
Li-Fraumeni Syndrome 3: LFS3

Collection: CTD Gene-Disease Associations
